microRNA set: UV-damage excision repair (GO:0070914)
Species: Rattus norvegicus
Database: miEAA, GO Annotations indirect mature

microRNAs (6):
rno-miR-93-5p, rno-miR-138-5p, rno-miR-34a-5p, rno-miR-140-5p, rno-miR-9a-5p, rno-miR-200a-3p
